Organism: Arabidopsis thaliana
Source: Gene Ontology annotations
Aspect: biological process
Evidence codes: IMP mutant phenotype

Genes annotated directly (1):
- AT1G27695 (glycine-rich protein): acts upstream of or within, IMP PMID:33884686

GO term: plastid outer membrane organization
A process that is carried out at the cellular level which results in the assembly, arrangement of constituent parts, or disassembly of the outer membrane of a plastid.
Identifier: GO:0009666
Synonyms: plastid outer membrane organisation
Parent terms: is a plastid membrane organization
